Organism: Homo sapiens
Source: Enrichr library Elsevier Pathway Collection
Set type: genes taking part in a curated pathway
Resource: http://www.transgene.ru/disease-pathways/

Genes (104):
SOX2, SMAD3, SHH, MAML1, MYCN, NOTCH1, HES5, BMPR1A, NGF, PDPK1, RB1, LEF1, KCTD11, NOTCH2, NANOG, FRAT1, EP300, S100A4, TGFBR1, E2F5, BIRC5, CDK4, IGF1R, CDKN1A, CCND1,
NTF3, CCNE1, MYC, HMGA1, LRP5, BMPR2, HES1, SOX11, ID1, NTRK1, MSI1, CXCR4, SMAD4, RBPJ, SOX4, PTCH2, MDM2, SRC, CDKN1B, CDKN2A, AXIN1, GLI1, BCL2, GNAI1, JAG1,
OTX2, HIC1, REST, CCNE2, SMAD1, SMAD2, BMP4, DVL1, TWIST1, PROM1, PAX5, BMP7, NOTCH3, CCND2, PTCH1, GSK3B, BMI1, NTRK3, APC, ERBB4, CTNNB1, ERBB2, LRP6, WNT3A, TCF7,
NEUROD1, CCL5, GLI2, ADAM17, SUFU, NRG1, E2F4, BMP2, IGF1, NTF4, AKT1, MNT, GAB1, CDK2, SMAD5, IGF2, TGFB1, TP53, NEUROG1, CCNA2, NEUROG3, CDK6, AXIN2, SMO, PDGFRA,
SMAD9, BMPR1B, FOXG1, CXCL12

Gene list: Medulloblastoma
